Organism: Mus musculus
Source: Gene Ontology annotations
Aspect: biological process
Evidence codes: IBA biological aspect of ancestor; IEA electronic annotation; IMP mutant phenotype; ISO sequence orthology; ISS sequence or structural similarity

Genes annotated directly (4):
- Clu (clusterin): involved in, ISS; IEA; ISO
- Fa2h (fatty acid 2-hydroxylase): acts upstream of or within, IMP (occurs in spinal cord) PMID:18815260; IMP (occurs in optic nerve) PMID:21491498; IMP (occurs in spinal cord) PMID:21491498 | involved in, IBA
- Myrf (myelin regulatory factor): involved in, IMP PMID:22956843; IBA
- Pten (phosphatase and tensin homolog): involved in, IMP PMID:18082964; IMP (occurs in cerebellum; occurs in corpus callosum) PMID:18082964

GO term: central nervous system myelin maintenance
The process in which the structure and material content of mature central nervous system myelin is kept in a functional state.
Identifier: GO:0032286
Synonyms: central nervous system myelin sheath maintenance; myelin maintenance in central nervous system
Parent terms: is a myelin maintenance; part of central nervous system myelination
